Shwachman-Diamond syndrome
Homo sapiens, Enrichr library Rare Diseases AutoRIF Gene Lists

Set type: genes associated with a disease
Resource: https://amp.pharm.mssm.edu/geneshot/

Genes (139):
- ABCA1 (ATP binding cassette subfamily A member 1)
- ABCA13 (ATP binding cassette subfamily A member 13)
- ABCA4 (ATP binding cassette subfamily A member 4)
- ANKRD26 (ankyrin repeat domain 26)
- APC (APC regulator of Wnt signaling pathway)
- ATM (ATM serine/threonine kinase)
- BAX (BCL2 associated X, apoptosis regulator)
- BCL11A (BCL11 transcription factor A)
- BCL2 (BCL2 apoptosis regulator)
- BCL2L1 (BCL2 like 1)
- BMF (Bcl2 modifying factor)
- CASP3 (caspase 3)
- CASP8 (caspase 8)
- CASR (calcium sensing receptor)
- CD14 (CD14 molecule)
- CD19 (CD19 molecule)
- CD22 (CD22 molecule)
- CD24 (CD24 molecule)
- CD33 (CD33 molecule)
- CD34 (CD34 molecule)
- CD38 (CD38 molecule)
- CD4 (CD4 molecule)
- CD5 (CD5 molecule)
- CD55 (CD55 molecule (Cromer blood group))
- CD7 (CD7 molecule)
- CD79A (CD79a molecule)
- CD79B (CD79b molecule)
- CDC42 (cell division cycle 42)
- CEBPA (CCAAT enhancer binding protein alpha)
- CEBPB (CCAAT enhancer binding protein beta)
- CEL (carboxyl ester lipase)
- CFLAR (CASP8 and FADD like apoptosis regulator)
- CFTR (CF transmembrane conductance regulator)
- CLDN2 (claudin 2)
- CRB3 (crumbs cell polarity complex component 3)
- CSF3R (colony stimulating factor 3 receptor)
- CTNNA3 (catenin alpha 3)
- CTRC (chymotrypsin C)
- DDIT3 (DNA damage inducible transcript 3)
- DDX41 (DEAD-box helicase 41)
- DKC1 (dyskerin pseudouridine synthase 1)
- DLEU1 (deleted in lymphocytic leukemia 1)
- DNAJC21 (DnaJ heat shock protein family (Hsp40) member C21)
- EFL1 (elongation factor like GTPase 1)
- EFS (embryonal Fyn-associated substrate)
- EIF6 (eukaryotic translation initiation factor 6)
- ELANE (elastase, neutrophil expressed)
- ETV6 (ETS variant transcription factor 6)
- FADD (Fas associated via death domain)
- FANCA (FA complementation group A)
- FANCD2 (FA complementation group D2)
- FANCG (FA complementation group G)
- FAS (Fas cell surface death receptor)
- FHIT (fragile histidine triad diadenosine triphosphatase)
- FLT3 (fms related receptor tyrosine kinase 3)
- G6PC1 (glucose-6-phosphatase catalytic subunit 1)
- G6PC3 (glucose-6-phosphatase catalytic subunit 3)
- GATA2 (GATA binding protein 2)
- GFI1 (growth factor independent 1 transcriptional repressor)
- H2AX (H2A.X variant histone)
- HAX1 (HCLS1 associated protein X-1)
- HBG2 (hemoglobin subunit gamma 2)
- HBS1L (HBS1 like translational GTPase)
- HP (haptoglobin)
- IKZF1 (IKAROS family zinc finger 1)
- INHA (inhibin subunit alpha)
- JAK2 (Janus kinase 2)
- KIT (KIT proto-oncogene, receptor tyrosine kinase)
- KL (klotho)
- KRAS (KRas proto-oncogene, GTPase)
- KY (kyphoscoliosis peptidase)
- L3MBTL1 (L3MBTL histone methyl-lysine binding protein 1)
- LARS1 (leucyl-tRNA synthetase 1)
- LGALS9 (galectin 9)
- LGALS9C (galectin 9C)
- LIPA (lipase A, lysosomal acid type)
- MLH1 (mutL homolog 1)
- MPL (MPL proto-oncogene, thrombopoietin receptor)
- MSC (musculin)
- MSH2 (mutS homolog 2)
- MTOR (mechanistic target of rapamycin kinase)
- MYB (MYB proto-oncogene, transcription factor)
- MYC (MYC proto-oncogene, bHLH transcription factor)
- NF1 (neurofibromin 1)
- NRAS (NRAS proto-oncogene, GTPase)
- PGD (phosphogluconate dehydrogenase)
- PKD2 (polycystin 2, transient receptor potential cation channel)
- POLE (DNA polymerase epsilon, catalytic subunit)
- POLI (DNA polymerase iota)
- PPM1D (protein phosphatase, Mg2+/Mn2+ dependent 1D)
- PRSS1 (serine protease 1)
- PTEN (phosphatase and tensin homolog)
- PTF1A (pancreas associated transcription factor 1a)
- RAC1 (Rac family small GTPase 1)
- RAC2 (Rac family small GTPase 2)
- RACK1 (receptor for activated C kinase 1)
- RHO (rhodopsin)
- RHOA (ras homolog family member A)
- RPL29 (ribosomal protein L29)
- RPL3 (ribosomal protein L3)
- RPL4 (ribosomal protein L4)
- RPL5 (ribosomal protein L5)
- RPS14 (ribosomal protein S14)
- RPS19 (ribosomal protein S19)
- RPS24 (ribosomal protein S24)
- RPS27 (ribosomal protein S27)
- RPS27L (ribosomal protein S27 like)
- RUNX1 (RUNX family transcription factor 1)
- S100A8 (S100 calcium binding protein A8)
- SBDS (SBDS ribosome maturation factor)
- SCAND1 (SCAN domain containing 1)
- SCD (stearoyl-CoA desaturase)
- SCT (secretin)
- SERPINI2 (serpin family I member 2)
- SGK2 (serum/glucocorticoid regulated kinase 2)
- SLC37A4 (solute carrier family 37 member 4)
- SMAD2 (SMAD family member 2)
- SP7 (Sp7 transcription factor)
- SPINK1 (serine peptidase inhibitor Kazal type 1)
- SQSTM1 (sequestosome 1)
- SRP54 (signal recognition particle 54)
- SRP72 (signal recognition particle 72)
- STAT3 (signal transducer and activator of transcription 3)
- STS (steroid sulfatase)
- TAL1 (TAL bHLH transcription factor 1, erythroid differentiation factor)
- TERT (telomerase reverse transcriptase)
- TF (transferrin)
- TNF (tumor necrosis factor)
- TNFRSF11A (TNF receptor superfamily member 11a)
- TNFRSF11B (TNF receptor superfamily member 11b)
- TP53 (tumor protein p53)
- TPO (thyroid peroxidase)
- TPP1 (tripeptidyl peptidase 1)
- TPST1 (tyrosylprotein sulfotransferase 1)
- TRIO (trio Rho guanine nucleotide exchange factor)
- VDAC1 (voltage dependent anion channel 1)
- VEGFA (vascular endothelial growth factor A)
- WT1 (WT1 transcription factor)
- XIAP (X-linked inhibitor of apoptosis)
